Organism: Xenopus laevis
Source: Gene Ontology annotations
Aspect: biological process
Evidence codes: ISS sequence or structural similarity

Genes annotated directly (1):
- chek1.S (checkpoint kinase 1 S homeolog): acts upstream of or within, ISS

GO term: regulation of mitotic centrosome separation
Any process that modulates the frequency, rate or extent of the separation of duplicated centrosome components at the beginning of mitosis.
Identifier: GO:0046602
Parent terms: is a regulation of cell cycle process
Regulates: regulates mitotic centrosome separation
